# mRNA polyadenylation

Organism: Homo sapiens
Source: miEAA, miRPathDB GO Biological process mature

microRNAs (9):
- hsa-let-7b-5p
- hsa-miR-497-5p
- hsa-miR-424-5p
- hsa-miR-1296-5p
- hsa-miR-26a-5p
- hsa-miR-6838-5p
- hsa-miR-107
- hsa-miR-101-3p
- hsa-miR-92a-2-5p
